Organism: Homo sapiens
Source: Human Phenotype Ontology gene annotations

Genes with this phenotype in their diseases (3):
- NSD1 (nuclear receptor binding SET domain protein 1): Sotos syndrome (ORPHA:821, very rare)
- RB1 (RB transcriptional corepressor 1): small cell carcinoma (OMIM:182280)
- APC2 (APC regulator of Wnt signaling pathway 2): Sotos syndrome (ORPHA:821, very rare)

Phenotype: Small cell lung carcinoma
Small cell lung cancer (SCLC) is a type of highly malignant lung cancer that is composed of small ovoid cells. In the past, SCLC was called oat cell carcinoma because the microscopic appearance of the cells was felt to resemble oats. SLCLC usually originates near the bronchi and in many cases may grow and metastasize quickly.
Identifier: HP:0030357
Synonyms: Oat cell carcinoma of lung; Oat cell lung cancer; Small cell lung cancer
Parent terms: is a Neoplasm of the lung
